mycophenolic acid
Homo sapiens, DSigDB

Evidence: approved drug, ChEMBL activity

Targets (4):
- HSD17B10 (hydroxysteroid 17-beta dehydrogenase 10): Potency 12589.3 nM; Potency 25118.9 nM
- PPARG (peroxisome proliferator activated receptor gamma)
- SMN2 (survival of motor neuron 2, centromeric): Potency 501.2 nM; Potency 631.0 nM; Potency 398.1 nM
- SNCA (synuclein alpha): Potency 7079.5 nM
